GO term: regulation of cellular component size
Species: Mus musculus
Database: Gene Ontology annotations
Description: A process that modulates the size of a cellular component.
Identifier: GO:0032535
Parent terms: is a cellular component organization; is a regulation of anatomical structure size
Child terms with annotated genes: regulation of cell size (215); regulation of autophagosome size (4); regulation of actin filament length (158); regulation of cell projection size (15); regulation of peroxisome size (3); regulation of lysosome size (9); regulation of nucleus size (1); regulation of vesicle size (19)
Aspect: biological process
Further genes annotated only to more specific terms: 390
Evidence codes: IEA electronic annotation; IMP mutant phenotype

Genes annotated directly (2):
- Inf2 (inverted formin, FH2 and WH2 domain containing): acts upstream of or within, IMP PMID:23349293
- Pten (phosphatase and tensin homolog): involved in, IMP PMID:18082964

Genes annotated directly: involved in, IEA (5):
Slit2, Add1, Arhgap35, Arhgap5, Cit
